Gene set: PMC3731936 F5
Species: Homo sapiens
Database: Enrichr library PFOCR Pathways 2023
Study: PMC3731936
Set type: genes read from a pathway figure of a published paper
Resource: https://pfocr.wikipathways.org/

Genes (9):
- APC (APC regulator of Wnt signaling pathway)
- IL6 (interleukin 6)
- MMP9 (matrix metallopeptidase 9)
- PC (pyruvate carboxylase)
- PCX
- TF (transferrin)
- TNF (tumor necrosis factor)
- TRF
- VWF (von Willebrand factor)
